# Charcot-Marie-Tooth disease axonal type 2T

Organism: Xenopus tropicalis
Source: Alliance of Genome Resources disease annotations
Evidence codes: IEA electronic annotation

A Charcot-Marie-Tooth disease type 2 that has material basis in homozygous or compound heterozygous mutation in the MME gene on chromosome 3q25.

Associated genes (1):
- mme (membrane metalloendopeptidase): implicated via orthology, IEA based on MME (Hsa)

Identifier: DOID:0110160
Synonyms: AR-CMT2T; Charcot-Marie-Tooth disease, axonal, autosomal recessive, type 2T; CHARCOT-MARIE-TOOTH DISEASE TYPE 2T; CHARCOT-MARIE-TOOTH NEUROPATHY, TYPE 2T; CMT2T; MME-RELATED AUTOSOMAL DOMINANT CHARCOT MARIE TOOTH DISEASE TYPE 2
Parent terms: is a Charcot-Marie-Tooth disease type 2; is a autosomal dominant disease; is a autosomal recessive disease
